# TG(22:0/18:0/20:3n6)

Organism: Homo sapiens
Source: Harmonizome dataset HMDB Metabolites of Enzymes
Set type: metabolite
Association: protein-metabolite associations by manual literature curation
Measurement: association by literature curation

Genes (34):
LIPG, P4HB, CPT1B, MOGAT1, MGLL, LIPF, SLC27A1, LIPC, PLB1, CETP, APOB, APOA1, LIPA, PNPLA4, DGAT1, MTTP, PNPLA3, LIPE, CPT2, DGAT2, CPT1A, PNLIPRP2, APOC3, APOE, CEL,
APOA4, PNLIPRP1, CES1, CD36, PNLIP, APOA5, MOGAT3, MOGAT2, LPL

Link: http://www.hmdb.ca/metabolites/HMDB46344
